heart, dataset: 299bdebd46d940223ab8ad8b6e3afa0f
Homo sapiens, Enrichr library Enrichr Users Contributed Lists 2020

Set type: gene lists contributed by users
Resource: https://maayanlab.cloud/Enrichr

Genes (727):
NIN, SCARA5, TMEM25, MSRB2, TAB1, TFRC, CDT1, INPP5E, DGKA, PODXL, GDF11, ASB2, SLC25A22, GPD2, ECI1, ZC3H11A, DTL, GOLGB1, MSH5, TRMU, FHL2, DENND1C, PAPLN, GAPVD1, NRP2,
SRSF6, ARMC9, PTTG3P, NDUFS6, ZMIZ2, QTRT2, ESRRG, MED1, SLC39A10, PPIL1, UHRF2, CNTRL, COX6C, MOV10, DDR2, CRAT, PCNT, RGS2, ARHGAP28, TNFRSF25, RIPK3, SLC16A12, BCS1L, GMNN, RFLNB,
PRKAR2B, ICAM2, COX20, RTN1, MSH6, RNF166, SRPK3, EIF2AK2, NPC1, OVGP1, WFDC1, PDZD4, KCNN3, MAST2, ACAD9, DLG3, PFAS, PCDHGB6, GABBR1, FCGR2A, DBI, SNRPD3, FBP2, GPRC5C, GAMT,
SPAG9, HADHB, TWNK, BCL6B, YLPM1, DONSON, IVNS1ABP, RALGPS2, ADCY4, MRM1, PCYT2, ACIN1, TIMM9, CACNA1G, DPYSL4, TTC27, SRPK1, TEPSIN, KAT2A, PLAG1, HLTF, DTWD2, BARD1, RABGAP1L, ACOT4,
CPNE5, CAMK2B, MEF2D, MRI1, SLC9A2, KMT2D, AMPD3, ADAM19, LAMB1, RAF1, NRP1, LAMB3, HMG20B, PNN, SLC47A2, LMAN2L, FAM135A, TUBGCP3, GRAPL, SLC29A2, TBX3, SELE, MMD, RNASEH2C, PICK1,
NCOA2, LSP1, FAM111A, SERAC1, FNBP4, RDH5, REV1, PLCG1, ACAP1, TIMM21, KMT5B, ABRACL, ZBTB43, ULK2, INPP1, GDI1, IRX4, XPO1, FBXO9, LAMA5, DMAC2L, MCM7, PHKG1, FAAP100, CREM,
GRHL2, NAA40, PLSCR3, DALRD3, RMC1, RDH13, NDUFB2, WDFY2, NOXRED1, MAP4K2, LCORL, CARNMT1, HUWE1, ITFG2, SUCLA2, MAP7, MAP3K8, NOM1, UNC45B, BRWD1, FGD6, PRPF40B, PKD2L2, NDUFS1, RXRG,
ABCA4, NOVA1, GTF2IRD2, CELSR1, NAPRT, GABRA2, POLR2H, LRRC71, CREBBP, TLL2, DYRK2, DHTKD1, TSPAN13, SCIN, PNCK, HADHA, CACNA2D2, FGF9, MTRF1L, POU2F1, SIRT3, MTIF2, TRAP1, PHF21B, PEX1,
ZMYND8, CDC23, UQCR11, TCIRG1, TASOR, TOP3B, UHRF1, EFEMP1, PLXDC1, ARHGEF25, RIPPLY3, PASK, NDUFA1, TUBE1, IFI35, KTN1, VTN, CARD9, PCDH12, PWWP3A, CDCA5, PARP1, PROX1, HARS2, PDK4,
GSDMD, IRF3, PBRM1, CCL25, NDUFB3, RHOT1, PLXNA3, GTF2IRD2B, KMT2A, LSM2, CDK2, KANSL3, TRUB1, TBC1D31, ANKHD1, AIF1L, E2F1, TYK2, DIP2B, PRPSAP2, BANP, CIITA, SLC47A1, FBLIM1, NUDT3,
EBPL, ORC4, LUC7L3, UBQLN4, ROCK2, PCBD2, SLC25A19, ERAL1, HEATR6, SOD2, SLC25A13, DNMT3A, RFFL, IRF1, RUFY1, PAX5, CARF, STRADA, SPA17, IKZF2, ZC3H11B, USP33, SEC16B, POLA2, NDUFA12,
CEP95, NAA16, ATAD5, FZD6, FN3K, ANGPT1, EIF2AK4, SLC4A3, POLR3H, THRB, HNRNPD, HNRNPH3, SPRYD7, NME4, CEP57L1, ESRRA, MTFP1, ARHGEF19, HELLS, RBM26, FMC1-LUC7L2, EMC9, NRBP2, NDUFB8, STXBP4,
AS3MT, CHPT1, ENTPD5, ATP8B1, PRIM1, EPYC, BRPF3, VSIG2, SCLY, MPC2, RECQL5, DCAF4L2, NDUFS7, IMPACT, GRAP, CHAC2, TRIB2, PDE8B, NXF1, PPAN-P2RY11, BRD8, CENPV, GCGR, FAM193B, CASP7,
RBM28, GFRA1, TYR, DDX5, CABIN1, POLA1, COX14, NPFF, HPS5, EMILIN2, RFX2, PKMYT1, MYO19, TMOD4, BLOC1S1, AP4M1, FCGR2B, OBSCN, COX7C, CASP8, RYR2, PCSK1, HDAC4, SPTBN4, MYH10,
RFX1, HERC4, BRF1, EPB41L5, HOMER2, GNAL, GCA, ERCC6L2, DBF4, OGDHL, PNPT1, ANGEL2, DYNLL2, SMTN, SETBP1, MSH3, SLC25A11, EFNB3, ACR, ADGRE2, TRAF3IP2, ENDOU, ANGEL1, KIFC2, ICOS,
PNKD, P2RX6, TOMM22, CYTH1, BCL2L12, LRCH3, MGRN1, MYBL2, NME3, PARP8, KIF6, SLK, ZC3H13, HSD17B4, APC2, UQCRB, BRCA1, DOK2, PPM1J, SLC12A7, INTS2, SEMA6A, TBX5, ACY1, MRPL14,
STK32C, PDE4A, CWC27, TTLL1, UBP1, TEDC2, SYNJ2BP, FHOD1, TCERG1, CDKAL1, RHOBTB1, BAZ1B, FAM161B, CLEC3B, STX1A, SETDB1, ACOT2, MEIS3P2, SCN4A, ACADVL, NID2, IRF7, ARAF, IWS1, SPRY2,
CLCN3, DPF2, CNTN1, SLC22A5, SPACA6, MLXIPL, EHHADH, NCOR1, DHFR, MLLT10, NR3C1, SMPD2, GMPR, TCTN3, SPATA13, RAD51C, MAP4K3, ENTR1, DNM1L, CHAF1B, SRGAP1, NRIP2, RP1, NUDT13, ARID3B,
PPAN, CEP97, PTGER1, CFP, STRBP, RBBP5, SCRN2, GGA3, MTERF4, CEP192, TSC1, PTTG1, GPC2, RTTN, GRK4, METTL3, GGNBP2, EFHD1, IP6K3, MAP2K6, OPTN, GPT, TK1, PDE10A, CHKB,
MUS81, MCM4, TOP3A, CORO6, SART3, ADCY9, TRIP11, DCDC2C, REV3L, NOS2, CTCF, MYO18A, POLE, NUMB, IGF2, TPPP3, WIF1, FMNL1, TMEM80, DGUOK, PRKDC, AAK1, ATXN7, DDX42, MCM6,
GFOD2, DNAH17, FAP, BOLA1, PFDN6, SNRPF, NVL, CD2AP, FRS2, EPB41L4A, CHUK, ETFB, PALD1, GIN1, NDUFA2, PLGRKT, PPP1R1A, OPLAH, SF3B1, ECI2, DNAJC19, ELP2, APPL2, ETS2, DBH,
RSAD2, ACOT1, DGAT1, TNRC6C, ALOX12, NDUFA10, ALDH9A1, IMPA2, ASIC1, ALS2, MED23, DCAF4L1, USP54, CACNA1E, DGCR8, SLC38A3, DNAJC15, IL10RB, ANKHD1-EIF4EBP3, SIRT1, SREK1IP1, IL23A, MYO1B, GNPTAB, DNMT1,
TYMS, CEP83, HCN1, GLT8D1, DHFR2, SOCS2, WSB1, RGS5, MCM10, PRLR, TESMIN, LTBP1, DRC8, MED20, PARP6, CAMK2A, SCMH1, NR5A2, MEIS3, MPPED2, FER, PTTG2, LRRC45, MEIS3P1, TRIM25,
PMM2, HCN2, SFXN2, SIRAL2, CNOT6, LMNB1, FITM1, FBXO5, NEK8, KMT2B, ADGRE5, CELSR3, DTYMK, BCL2L11, CERS4, ARID1A, CAV1, SLC25A45, KDM5A, AHRR, GFPT2, ENKD1, KHDRBS3, TOR1B, SLC25A27,
E2F6, POLRMT, XPO6, SCML2, PAN2, USH1C, DPT, YBX2, AHCTF1, VLDLR, KCNIP2, NDUFA5, PAXIP1, ATG16L1, PDLIM4, JADE1, SEC61A2, FCGR2C, PLXNB3, METRN, AKAP8, STAT5A, LRRC14B, FBXL3, LAMA4,
CWF19L2, CASD1, AXDND1, DRAM1, SDHAF4, CDK4, SH3GLB2, AGTPBP1, ELAVL2, GIGYF2, PSMG1, RHBDL1, CLCN2, PPP1R12C, BORA, GRB14, ADAMTSL4, DLL1, CD79A, SMPD4, TPPP, NEBL, CCDC14, DMTN, KIT,
SPAG7, AARS2, UPK1A, CCNT1, CLCN4, STAU2, EPS8L2, CDK12, NAA35, ESCO1, MEF2C, VPS51, PLXND1, WBP4, PLIN5, DCAF4, INPP4A, NISCH, CYP46A1, DISP1, SMOC2, SAXO6, NR4A2, VASH1, PAXBP1,
RNF168, BCL11A, CORIN, LUC7L, CCNT2, FMC1, NOXO1, TIMM44, SETD4, MED24, ABL1, UNK, CCAR1, TRAF1, METTL16, PHYHIP, PABPN1, RGS16, VEGFA, FTH1, CMPK2, N4BP3, ZFYVE16, PHYKPL, TRIP10,
GCDH, SLC18A2, BIK, WSCD1, VEGFB, AP4E1, CCNJ, METTL26, HLF, RPH3AL, BAD, NDUFS3, SEMA4G, EPHA4, PRRC2C, ATF3, TFCP2, SDHA, QTRT1, STK38, SPOPL, PTPN18, LIMS1, PRR29, CRHR2,
QRSL1, L3HYPDH
